Organism: Schizosaccharomyces pombe
Source: PomBase single-locus phenotype annotations

Genes whose perturbation gives this phenotype (1):
- mdn1 (midasin): mdn1-L1113F (amino_acid_mutation, Not assayed or wild type, cell growth assay) PMID:27667686

Phenotype: sensitive to Rbin-1
A phenotype observed in the vegetative growth phase of the life cycle in which cells show increased sensitivity to Rbin-1. Cells stop growing (and may die) at a concentration of Rbin-1 that allows wild type cells to grow.
Identifier: FYPO:0006780
Synonyms: hypersensitive to Rbin-1; sensitive to Rbin-1 during vegetative growth; sensitive to ribozinoindole-1
Parent terms: is a increased sensitivity to chemical during vegetative growth
